MAGEB6
Homo sapiens, Harmonizome dataset Pathway Commons Protein-Protein Interactions

melanoma antigen family B6. This gene is a member of the MAGEB gene family. The members of this family have their entire coding sequences located in the last exon, and the encoded proteins show 50 to 68% sequence identity to each other. The promoters and first exons of the MAGEB genes show considerable variability, suggesting that the existence of this gene family enables the same function to be expressed under different transcriptional controls. This gene is expressed in testis, and in a significant fraction of tumors of various histological types. The MAGEB genes are clustered on chromosome Xp22-p21. [provided by RefSeq, Jul 2008] (NCBI Entrez Gene Database, 158809)

Link: http://www.ncbi.nlm.nih.gov/gene/158809
Set type: interacting protein
Association: protein-protein associations from low-throughput or high-throughput protein-protein interaction data
Measurement: association by data aggregation

Genes (2):
- HTT (huntingtin)
- ATXN1 (ataxin 1)
